Organism: Homo sapiens
Source: Rat Genome Database disease ontology annotations
Evidence codes: EXP inferred from experiment; IAGP association of genotype and phenotype

Genes annotated directly (2):
- DPYD: EXP from CTD PMID:16151913; IAGP from ClinVar; IAGP from OMIM; 26 more
- DPYS (dihydropyrimidinase): IAGP from ClinVar PMID:18075467; IAGP from ClinVar PMID:20362666; IAGP from ClinVar PMID:25741868; 1 more

Further genes annotated to more specific terms (1):
- XRCC1 (X-ray repair cross complementing 1)

Disease: dihydropyrimidine dehydrogenase deficiency
A purine-pyrimidine metabolic disorder that is an autosomal recessive metabolic disorder in which there is absent or significantly decreased activity of dihydropyrimidine dehydrogenase, an enzyme involved in the metabolism of uracil and thymine.
Identifier: DOID:14218
Synonyms: dihydropyrimidine dehydrogenase deficiencies; dihydropyrimidinuria; Dihydropyrimidinurias; dihydrouracil dehydrogenase deficiency; DPD Deficiencies; DPD Deficiency
Parent terms: is a purine-pyrimidine metabolic disorder
Child terms with annotated genes: 5 Alpha Fluorouracil Toxicity (1)
